# NANOGP8 (Nanog homeobox retrogene P8)

Organism: Homo sapiens
Source: ChEA3 tissue library, skin
Content: genes co-expressed with the factor in samples of this tissue

Co-expressed genes (300):
RP11-277E18.2, NODAL, NANOGP2, SEMA6A, PRDM14, MRPL50P1, CECR2, TRIM71, CER1, SALL4, DPPA5, GOLGA6D, RP5-1155K23.4, ZNF525, LEFTY1, MAGEB17, ABHD12B, SOX14, CALB1, NANOG, KLKB1, LIN28A, TUNAR, RP11-168P6.2, LIN28B,
LEFTY2, BEND4, RPL39L, JARID2, NMRK2, DNMT3B, FGF4, RP11-240B13.2, PPP1R3B, CACNA1I, PIM2, CRIP3, CRIPTO, ACVR2B, PRSS45P, BNIP3P9, FZD5, RP11-510M2.4, RIMS3, TET1, OGDHL, PLAAT5, CRYGEP, RAB17, TUBB2B,
USP28, NTS, GRPR, CTD-2561J22.2, ZNF850, N4BP3, ZNF90, VASH2, DPPA4, JADE1, USP44, MDN1, UGT3A1, ZIC3, WNK3, RASL11B, ANKRD18CP, ADD2, RP11-114H24.2, SELENOV, GRID2, CALCR, SEPHS1, ARID3B, C13orf42,
CBS, GALNT8, SNRPN, DMRTB1, L1TD1, AC124312.1, GDF3, ZNF93, ZFP42, FAM169A, ZNF724, RP13-362E11.3, IGSF21, ZNF732, OR3A2, JPH3, NLN, IL17RD, ADCY2, RBM46, PCDHAC1, SCN4A, KIF1A, PIPOX, NR6A1,
CAMKV, ZNF730, NDUFB8P1, ACTN3, RP11-397K18.1, H1-3, PHC1P1, FAM124A, LARP7, IFITM5, VRTN, MUPP, BNIP3P22, RPS6P12, SLC25A3P1, NKAIN1, IGF2BP1, ZNF462, ADCY8, DPEP3, ZNF589, MTRNR2L4, RIMS4, ZNF483, ZSCAN2,
LA16C-349E11.1, PIF1, SINHCAF, RP11-554D14.2, ZNF121, NLRP2, SCAMP5, AASS, HLA-DPA3, GOLGA6A, HLA-DPB2, DPPA2, CRYGB, CNTNAP2, SPATA8, CTC-260E6.7, LHFPL1, H1-6, MROH5, PHC1, QTRT1P1, ABCB10P1, SYT1, DRD3, STRBP,
RCOR2, H2BC14, ZDHHC19, GALNT17, TAFA4, RP11-360K13.2, MSH2, TSPEAR, NAP1L3, SLC2A14, MYCLP1, H2BC9, KIF5C, MTATP6P22, RNASEH1P1, CTD-2537I9.19, ZNF398, YBX2, SYT6, GABRB3, SPATA16, H3C11, UNC5D, UGP2, DEFB115,
TUBA5P, FGFR4, CHRNA4, PDE9A, RAB11FIP4, SCG3, FOXO3B, ZSCAN10, GOLGA8T, PIWIL2, USP9X, PROKR1, OR1P1, FAM220CP, GPR139, ACKR5, ZNF695, FAM131B, RTP1, UNC5A, KIRREL2, PAIP2B, SALL2, ALPK3, NANOS2,
ZNF92, CH507-9B2.2, TCL1B, PRSS44P, CDCA4P3, ZNF48, SNAI3, RP11-667M19.9, PDZD4, CBX2, LIG3, ZNF678, STK26, ZNF847P, SBK3, SSC4D, HTR6, LLNLR-304A6.2, NXPE2P1, TRIM24, PRR23D1, PRR23D2, FGF21, MSANTD3-TMEFF1, MED12L,
REG1A, TEX14BP, KIF21B, GRPEL2P3, SIX6, OR10C1, RP11-1379J22.7, FOXI2, OR13A1, PRPF40B, KDM1A, SIGLECL1, CELA1, CRIPTOP5, RP11-386M24.5, GPR152, PRKCQ, KDM6A, TSPAN33, GLDCP1, TRPC6P1, RP11-420K14.2, H1-5, C7orf33, ENPP7P9,
CCDC87, RP11-529A4.12, FEM1AP4, CEACAMP5, SLC25A20P1, PROP1, SPAG11A, RP4-630C24.1, RP11-472G23.3, RP11-688D15.2, IGHV1OR16-1, H2BC6, KLF2P3, COX6B1P2, RP1-13D10.2, TNP2, TSPY13P, CTD-2358C21.2, UBQLN1P1, RP11-232A1.2, IGHD3-16, CTA-369K23.1, WFDC9, TSPY1, OPN1LW,
CLUHP1, TBATA, RPS12P10, RP11-81A1.8, AC016696.1, RP5-1014O16.9, RP11-88L20.1, RP5-1014O16.1, CAPNS1P1, AC005626.3, TKTL2, KLHL23, AC026369.1, AP005242.1, ZNF714, RP11-627K11.5, OR8I1P, HBBP1, RBMY2XP, MARK2P14, AC079325.6, RP11-361M10.3, ASB10, OR2A12, AC243790.1
